Gene set: decreased susceptibility to dopaminergic neuron neurotoxicity
Species: Mus musculus (genes given as human orthologs)
Database: Harmonizome dataset MPO Gene-Phenotype Associations
Description: less than normal amount of dopaminergic neuronal cell death following exposure to a neurotoxic compound, such as MPTP-induced cell death occurring through interference in mitochondrial metabolism (Mammalian Phenotype Ontology, MP_0011452)
Link: http://www.informatics.jax.org/searches/Phat.cgi?id=MP:0011452
Set type: phenotype
Association: gene-phenotype associations from phenotyping studies of knockout mice
Measurement: association by various assays depending on phenotype

Genes (12):
- PLA2G4A (phospholipase A2 group IVA)
- SLC6A3 (solute carrier family 6 member 3)
- MAOB (monoamine oxidase B)
- FAF1 (Fas associated factor 1)
- TNFRSF1A (TNF receptor superfamily member 1A)
- SNCA (synuclein alpha)
- PARP1 (poly(ADP-ribose) polymerase 1)
- MAPK10 (mitogen-activated protein kinase 10)
- GPR37 (G protein-coupled receptor 37)
- TNFRSF1B (TNF receptor superfamily member 1B)
- SPP1 (secreted phosphoprotein 1)
- SNCG (synuclein gamma)
